Organism: Homo sapiens
Source: miEAA, miRWalk GO mature

microRNAs (12):
hsa-miR-122-5p, hsa-miR-128-3p, hsa-miR-130b-3p, hsa-miR-181a-5p, hsa-miR-183-5p, hsa-miR-192-5p, hsa-miR-21-5p, hsa-miR-215-5p, hsa-miR-26b-5p, hsa-miR-335-5p, hsa-miR-877-3p, hsa-miR-93-5p

microRNA set: GO0043576 regulation of respiratory gaseous exchange
